Organism: Mus musculus
Source: miEAA, miRTarBase mature

microRNAs (1):
- mmu-miR-297a-5p

microRNA set: Plaa
